Organism: Mus musculus
Source: MSigDB 2026.2.Mm, Mammalian Phenotype Ontology

Members (43):
Acvr2a, Amelx, Ascl5, B9d2, Bcorl1, Bmp7, Cdon, Csf1, Disp1, Dmp1, Eda, Edar, Edaradd, Evc2, Fgfr2, Fos, Fst, Fuz, Gli2, Inhba, Lef1, Lrp6, Lrrk1, Morc2a, Msx1,
Myzap, Nfic, Nkx2-3, Npepps, Ostm1, Pax9, Satb2, Slc6a3, Snx10, Src, Tbx1, Tcirg1, Tnfrsf11a, Traf6, Trp63, Vegfa, Wnt10a, Zzef1

Gene list: MP_DECREASED_TOOTH_NUMBER
reduction in the number of the bony structures of the upper and lower jaws used in mastication
Exact source: MP:0030608
